bnp
Homo sapiens, Harmonizome dataset GeneRIF Biological Term Annotations

Set type: biological term
Association: gene-biological term associations from literature-supported statements describing functions of genes
Measurement: association by literature curation

Genes (31):
- NPPC (natriuretic peptide C)
- NPR3 (natriuretic peptide receptor 3)
- S100B (S100 calcium binding protein B)
- REN (renin)
- SHOX (SHOX homeobox)
- IL33R (interleukin 33 receptor)
- MAPK3 (mitogen-activated protein kinase 3)
- TNNT2 (troponin T2, cardiac type)
- HIF1A (hypoxia inducible factor 1 subunit alpha)
- MUC16 (mucin 16, cell surface associated)
- EDN1 (endothelin 1)
- LCN2 (lipocalin 2)
- ATP2A2 (ATPase sarcoplasmic/endoplasmic reticulum Ca2+ transporting 2)
- IGF1 (insulin like growth factor 1)
- FN1 (fibronectin 1)
- TNNI3 (troponin I3, cardiac type)
- NPPA (natriuretic peptide A)
- ADM (adrenomedullin)
- PROC (protein C, inactivator of coagulation factors Va and VIIIa)
- PTGER4 (prostaglandin E receptor 4)
- NPR1 (natriuretic peptide receptor 1)
- CCL2 (C-C motif chemokine ligand 2)
- ACE2 (angiotensin converting enzyme 2)
- ADIPOQ (adiponectin, C1Q and collagen domain containing)
- AQP3 (aquaporin 3 (Gill blood group))
- NEWENTRY
- FGF23 (fibroblast growth factor 23)
- NPPB (natriuretic peptide B)
- ATP2A1 (ATPase sarcoplasmic/endoplasmic reticulum Ca2+ transporting 1)
- NPR2 (natriuretic peptide receptor 2)
- CRP (C-reactive protein)
